# RPS6KA2

Organism: Homo sapiens
Source: Enrichr library BioPlex 2017
Set type: proteins that physically interact with the named protein or belong to its complex
Resource: http://bioplex.hms.harvard.edu/

Genes (10):
STRADB, SPRED2, MISP, ZMYM5, IL17RA, FGFR2, ALOX5, FYN, TRIM11, IRGC
